FBLL1 (Homo sapiens): relations recorded in curated interaction databases

FBLL1 interacts with ANLN (BioGRID) [PMID 31586073]; AURKB (BioGRID) [PMID 31586073]; BMI1 (IntAct) [PMID 34316702]; BRD1 (BioGRID) [PMID 31753913]; CEP63 (IntAct) [PMID 35709258]; CHMP4B (BioGRID) [PMID 31586073]; CHMP4C (BioGRID) [PMID 31586073]; CIT (BioGRID) [PMID 31586073]; COPS5 (IntAct/BioGRID) [PMID 21145461]; DOT1L (BioGRID) [PMID 35850772]; ECT2 (BioGRID) [PMID 31586073]; EP300 (BioGRID) [PMID 33742100]; ESR1 (IntAct/BioGRID) [PMID 31527615]; ESR2 (IntAct) [PMID 21182203]; GATA4 (BioGRID) [PMID 35182466]; KDF1 (BioGRID) [PMID 32239614]; KIF14 (BioGRID) [PMID 31586073]; KIF20A (BioGRID) [PMID 31586073]; LGR4 (BioGRID) [PMID 24639526]; LIG4 (BioGRID) [PMID 22990118]; LIN28A (BioGRID) [PMID 33961781]; MAPT (IntAct) [PMID 35063084]; MEN1 (BioGRID) [PMID 35850772]; MYC (BioGRID) [PMID 36424410]; PRC1 (BioGRID) [PMID 31586073].
FBLL1 interacts with PRKN (BioGRID) [PMID 35256949]; SP100 (BioGRID) [PMID 31753913]; SRSF5 (BioGRID) [PMID 33961781]; TRIM66 (BioGRID) [PMID 31753913]; TRIM67 (BioGRID) [PMID 36215168]; UBE2O (BioGRID) [PMID 36273042]; ZC3H18 (BioGRID) [PMID 29298432]; ZRANB1 (BioGRID) [PMID 35944360].